Set: HP_PROGRESSIVE_MACROCEPHALY
Species: Homo sapiens
Database: MSigDB 2026.2.Hs, Human Phenotype Ontology
Description: Progressive macrocephaly. The progressive development of an abnormally large skull. [https://orcid.org/0000-0002-0736-9199]
Exact source: HP:0004481

Members (6):
GCDH GFAP HEXB NDUFS4 PIK3CA PTEN
